# Drooling

Organism: Homo sapiens
Source: DisGeNET, all sources
Class: Finding

Score 0.3 or more (1):
TAC1

Score 0.1 to 0.3 (94):
AGTR2, ATP1A3, ATP6V1A, ATP7B, ATRX, CACNA1C, CLCN4, COL2A1, DLAT, DLG3, DMD, EIF2S3, ACSL4, FOXG1, GABRG2, GCH1, GDI1, GNS, GRIN2A, HCFC1, HLA-B, MECP2, MIPEP, MRE11, PAK3,
PMP22, PRPS1, PTCH1, PTS, QDPR, RPS6KA3, SCN8A, SLC16A2, SYP, TCF4, TH, TSPAN7, UBE3A, ZNF711, ZNF41, USP9X, AP4M1, TRIP12, NRXN1, ARHGEF6, GABBR2, KMT2B, FRMPD4, ZEB2, MED12,
CERT1, ATP6AP2, IKZF1, SLC9A6, MTHFS, AP4B1, PDE10A, MID2, POLR3A, IL1RAPL1, AP4S1, CNKSR2, IQSEC2, SPART, VPS13A, AP4E1, FTSJ1, CNTNAP2, ZBTB11, SRPX2, SETD5, VAC14, POLR3B, ZC4H2, KIF15,
SLC12A5, ALS2, BCORL1, STEEP1, IRF2BPL, UPF3B, ALG13, GFM2, SLC9A7, GPT2, FOXP2, RAB39B, TANGO2, PTCHD1, ARX, ZNF81, TUBB2B, USP27X, ST20-MTHFS

UMLS: C0013132
